PMC3145766-pone.0022856.s007.xlsx-Down-reg-overrep-bp-BINGO-Unnamed 121
Homo sapiens, Enrichr library Rummagene signatures

Study: PMC3145766
Set type: gene sets mined from supplementary tables of open-access papers
Resource: https://rummagene.com/

Labelled down (10):
AKR1A1, CDT1, AHCTF1, CDCA5, KIAA1217, PHF13, RHBDF1, XKR8, STT3B, TBC1D4
